G-protein alpha-subunit binding
Homo sapiens, Gene Ontology annotations

Binding to a G-protein alpha subunit. The alpha subunit binds a guanine nucleotide.

Identifier: GO:0001965
Synonyms: G-alpha protein subunit binding
Parent terms: is a protein binding
Aspect: molecular function
Evidence codes: IBA biological aspect of ancestor; IDA direct assay; IEA electronic annotation; IMP mutant phenotype; IPI physical interaction; ISS sequence or structural similarity

Genes annotated directly (23):
- NUCB1 (nucleobindin 1): enables, ISS
- RGS7 (regulator of G protein signaling 7): enables, IDA PMID:36996198
- RGS22 (regulator of G protein signaling 22): enables, IPI with GNA11 (occurs in testis) PMID:18703424; IPI with GNA12 (occurs in testis) PMID:18703424; IPI with GNA13 (occurs in testis) PMID:18703424; IEA; 1 more
- SASH1 (SAM and SH3 domain containing 1): enables, IDA PMID:23333244
- NPY2R (neuropeptide Y receptor Y2): enables, IDA PMID:35507650
- CCDC88C (coiled-coil and HOOK domain protein 88C): enables, IPI with GNAI3 PMID:26126266; IEA
- GPSM1 (G protein signaling modulator 1): enables, IBA
- RIC8A (RIC8 guanine nucleotide exchange factor A): enables, ISS; IBA; IEA
- OPRM1 (opioid receptor mu 1): enables, IDA PMID:20214800; IBA
- DRD1 (dopamine receptor D1): enables, IPI with GNAS PMID:33571431
- RGS10 (regulator of G protein signaling 10): enables, IPI with GNAI3 PMID:18434541; IEA
- RGS1 (regulator of G protein signaling 1): enables, IPI with GNAI1 PMID:18434541
- NUCB2 (nucleobindin 2): enables, ISS
- RIC8B (RIC8 guanine nucleotide exchange factor B): enables, IDA PMID:12652642; IBA; IEA
- HTR2B (5-hydroxytryptamine receptor 2B): enables, IMP PMID:15625277
- ADGRV1 (adhesion G protein-coupled receptor V1): enables, ISS; IBA
- DRD2 (dopamine receptor D2): enables, IPI with GNAI1 PMID:33571431
- F2RL1 (F2R like trypsin receptor 1): enables, ISS; IEA
- F2R (coagulation factor II thrombin receptor): enables, ISS; IEA
- RGS2 (regulator of G protein signaling 2): enables, IPI with UniProtKB:P21279 PMID:19478087
- PLCD4 (phospholipase C delta 4): enables, IPI with GNAI3 PMID:30194280
- GPSM2 (G protein signaling modulator 2): enables, IBA; IEA
- CCDC88A (coiled-coil and HOOK domain protein 88A): enables, IPI with UniProtKB:P08753 PMID:19211784; IPI with UniProtKB:P08753 PMID:23509302; IPI with UniProtKB:P08753 PMID:27621449; IPI with GNAI3 PMID:27621449; 2 more

Genes annotated directly: enables, IEA (8):
GAS2L2, GRIA1, IGF2R, LPAR1, LPAR3, PPP5C, RGS14, RGS4
